Organism: Rattus norvegicus
Source: Gene Ontology annotations
Aspect: biological process
Evidence codes: IBA biological aspect of ancestor; IEA electronic annotation; ISO sequence orthology; ISS sequence or structural similarity

Genes annotated directly (8):
- Helq (helicase, POLQ-like): involved in, IEA; ISO
- Hmces (5-hydroxymethylcytosine binding, ES cell specific): involved in, IBA; IEA; ISO
- Lig3 (DNA ligase 3): involved in, IEA; ISO
- Nbn (nibrin): involved in, ISO
- Plk1 (polo-like kinase 1): involved in, ISO
- Polq (DNA polymerase theta): involved in, IBA; IEA; ISO
- Rhno1 (RAD9-HUS1-RAD1 interacting nuclear orphan 1): involved in, ISS
- Topbp1 (DNA topoisomerase II binding protein 1): involved in, IEA; ISO

GO term: double-strand break repair via alternative nonhomologous end joining
An instance of double-strand break repair via nonhomologous end joining that is independent of factors important for V(D)J recombination (as opposed to classical nonhomologous end joining). It often results in a deletion with microhomology (i.e. 5-25bp homology) at the repair junction. Among different subclasses of nonhomologous end joining (NHEJ), alternative NHEJ appears to play a significant role in the etiology of mutations that arise during cancer development and treatment.
Identifier: GO:0097681
Synonyms: double-strand break repair via microhomology-mediated end joining
Parent terms: is a double-strand break repair via nonhomologous end joining
